# mitochondrial complex I deficiency

Organism: Danio rerio
Source: Alliance of Genome Resources disease annotations
Evidence codes: IEA electronic annotation

A mitochondrial metabolism disease characterized by a wide range of manifestations including marked and often fatal lactic acidosis, cardiomyopathy, leukoencephalopathy, pure myopathy and hepatopathy with tubulopathy. Among the numerous clinical phenotypes observed are Leigh syndrome, Leber hereditary optic neuropathy and MELAS syndrome. It can have material basis in mutations in multiple different genes, both nuclear-encoded and mitochondrial-encoded.

Associated genes (11):
- aifm1 (apoptosis inducing factor mitochondria associated 1): implicated via orthology, IEA based on Aifm1 (Mmu)
- chchd4a (coiled-coil-helix-coiled-coil-helix domain containing 4a): implicated via orthology, IEA based on MIA40 (Sce)
- chchd4b (coiled-coil-helix-coiled-coil-helix domain containing 4b): implicated via orthology, IEA based on MIA40 (Sce)
- nars2 (asparaginyl-tRNA synthetase 2, mitochondrial): implicated via orthology, IEA based on SLM5 (Sce)
- ndufa1 (NADH:ubiquinone oxidoreductase subunit A1): implicated via orthology, IEA based on Ndufa1 (Mmu)
- ndufs1 (NADH:ubiquinone oxidoreductase core subunit S1): implicated via orthology, IEA based on NDUFS1 (Hsa)
- ndufs4 (NADH:ubiquinone oxidoreductase subunit S4): implicated via orthology, IEA based on ND-18 (Dme), Ndufs4 (Mmu)
- ndufs6 (NADH:ubiquinone oxidoreductase subunit S6): implicated via orthology, IEA based on Ndufs6 (Mmu)
- ndufv1 (NADH:ubiquinone oxidoreductase core subunit V1): implicated via orthology, IEA based on ND-51 (Dme), nuo-1 (Cel)
- slc25a10b (solute carrier family 25 member 10b): implicated via orthology, IEA based on DIC1 (Sce)
- trmt5 (tRNA methyltransferase 5): implicated via orthology, IEA based on TRM5 (Sce)

Further genes annotated to more specific terms (35):
ndufb10, ndufa6, ndufaf4, ndufb7, ndufs3, ndufaf3, tmem126a, nubpl, timmdc1, ndufs8b, ndufb3, mtfmt, ndufaf6, ndufc2, ndufs2, ndufaf8, ndufa12, ndufb11, ndufa8, ndufa9a, ndufv2, ndufa11, ndufb8, ndufa10, ndufaf2,
ndufa2, ndufs7, ndufa9b, foxred1, ndufs8a, ndufaf1, ndufaf5, acad9, ndufa13, ndufb9

Identifier: DOID:0060536
Synonyms: deficiency of mitochondrial NADH dehydrogenase component of complex I; isolated mitochondrial respiratory chain complex I deficiency; isolated NADH-coenzyme Q reductase deficiency; isolated NADH-CoQ reductase deficiency; isolated NADH-ubiquinone reductase deficiency; mitochondrial oxidative phosphorylation disorder
Parent terms: is a mitochondrial metabolism disease
Child terms with annotated genes: nuclear type mitochondrial complex I deficiency (40)
